Organism: Xenopus laevis
Source: Gene Ontology annotations
Aspect: molecular function
Evidence codes: IEA electronic annotation

Genes annotated directly (2):
- inpp4a.L (inositol polyphosphate-4-phosphatase type I A L homeolog): enables, IEA
- inpp4a.S (inositol polyphosphate-4-phosphatase type I A S homeolog): enables, IEA

GO term: phosphatidylinositol-3,4-bisphosphate 4-phosphatase activity
Catalysis of the reaction: 1-phosphatidyl-1D-myo-inositol 3,4-bisphosphate + H2O = 1-phosphatidyl-1D-myo-inositol 3-phosphate + phosphate.
Identifier: GO:0016316
Parent terms: is a phosphatidylinositol phosphate 4-phosphatase activity; is a phosphatidylinositol-3,4-bisphosphate phosphatase activity
